Transcription factor: CENPBD1 (CENPB DNA-binding domain containing 1, pseudogene)
Species: Homo sapiens
Database: ChEA3 tissue library, urinary
Content: genes co-expressed with the factor in samples of this tissue

Co-expressed genes (300):
WASHC2EP, BRD3OS, C10orf143, PIGBOS1, PGA4, ALX3, NOL12, SLC25A18, VMA12, RP11-6B6.3, RP11-6L6.2, NANOS1, FAM86HP, SLC25A51, C20orf204, MRPS31P5, PGA5, AC093642.5, ZC3H10, LARP6, SERHL2, RP11-848P1.9, SLC30A5, SPECC1L-ADORA2A, RAB40AL,
WASHC2FP, RP11-69H7.2, ADAMTS7P4, VPS11, GLUD1P3, EXO5, TIRAP, LINC00674, CCL27, SRP54-AS1, SLC50A1, AC213203.1, RP11-505K9.4, AC005154.7, ZNF705EP, XX-FW81066F1.2, BEND3P3, RP11-27I1.4, RP11-407P15.1, TPTE2P6, AC016582.2, MRPL46, MBLAC1, SPNS1, EMG1,
MISFA, RP11-343C2.9, AGAP13P, CHMP4A, ADAM21, PKD1L3, NPPA, FAM187B2P, TMEM231, EEF1DP2, CYP2G1P, RP5-937E21.8, ZNF705A, TSTD3P, GS1-259H13.13, RP11-104G3.2, RP4-614O4.11, RP11-134G8.6, RP11-193F5.4, LRRC37A6P, CTD-2285G11.1, ACKR5, REP15, MIPEPP3, PGBD4P3,
TMEM191C, GLUD1P2, LMO7DN, RP11-403F21.4, PFN1P3, RP11-23J9.6, AC007272.3, BMS1P21, SUGT1P3, AP002884.2, SUGT1P1, RP11-403I13.9, SNUPN, RP11-84A14.6, DEFB109D, CHRM1, CR848007.2, AAMDC, MRPS31P4, FUT4, AC018804.6, CCPG1, AC090958.5, OR52V1P, OVCA2,
RP11-96L14.7, RP11-119F19.4, CTXN2, CEP164P1, LA16C-306E5.2, H3P4, TEX21P, TEX12, NKAPP1, RP11-73B2.6, OR6E1P, RP11-480I12.9, RP11-119D9.4, SIGLEC22P, TRGV3, RP11-369J21.13, LGALS9DP, CHRNB2, RP11-214K3.25, RP11-508N22.9, RIOX1, RP11-100G15.12, FAM86FP, SYNJ2BP-COX16, AC129778.2,
SPTLC1P1, CTD-2313N18.7, TRGV1, RP5-875O13.6, RP11-262H14.11, RP11-727A23.1, CCDC192, RP11-157L3.6, ZNF596, PPP1R2P1, RP11-77K12.5, C1QTNF9B, MBL1P, RPS21P4, RP11-236F9.2, C14orf180, RP11-50E11.2, RP11-213G2.1, RP11-266K4.1, RP11-474N8.9, RP3-511B24.5, AC055876.1, RP3-465N24.5, RP11-795F19.5, RPL23AP51,
BTNL10P, CYP4F25P, ALKBH6, ESRRAP2, RP11-885B4.2, XXBAC-BPG181B23.6, CDIPTOSP, SMURF2P1, MRPL35P3, ANTXRLP1, BMS1P7, ANKRD62P1, TRIM26BP, AC243587.1, HMGN2P5, RP11-134E15.1, C16orf46, AC130709.1, RP11-586K12.13, RP11-402G3.3, OR5AH1P, AC004381.8, PFN1P8, IQCC, RPL23AP53,
RP11-402G3.5, RP11-605P22.1, TBC1D26, NR2E3, GCSHP3, RPL23AP87, RPS4XP16, CATSPERZ, GJA9, AC023908.1, RP11-244E17.1, RFPL1, RP11-123K3.4, ZMYND10, FAM187A, RNASE3, RP11-382B18.5, STRIP1, RPS10P2, RP1-302G2.5, NUDT7, RP11-522B15.6, OR2A1, FAM238A, RP11-453E17.3,
RP11-466F5.6, RP11-475I24.9, RP11-204M4.2, PTCHD3P1, RP11-100G15.10, THTPA, PDE4DIPP4, RP11-301M17.1, CCDC196, SIGLEC16, RP11-58C22.1, PSPC1P1, PHF24, MRPL36, RP11-464D20.2, RP1-172H20.4, CTD-2666L21.1, AC018735.1, RP11-403P17.5, IFT38, GLUD1P6, GPR79P, PFN1P4, ZNF57, NDUFV2P1,
RP11-23J9.7, AC144568.4, RP13-210D15.4, OR52H2P, AP003419.11, IDSP1, CH17-13I23.3, AGAP10P, UBE2Q2P1, KRT18P12, PPP1R2, ACOT6, NRN1L, BMS1P12, RP11-74M13.5, RP11-340E6.1, ZNRF2P2, ENPP7P1, RP11-322E11.6, OR7E47P, HMGB1P35, OR3A3, KRTAP5-2, RP11-10K17.3, LILRA3,
RP11-81A22.5, TRGV2, RP11-111F5.5, HNRNPA1P7, FAM86B2, ZDHHC4, RP11-1223D19.2, HMGN2P27, PARP4P3, PFN1P6, RP11-113D6.10, TPTE2P3, PTP4A1P6, ULK4P2, FAM86KP, SPAAR, PRSS51, RP11-756A22.7, ZBTB45P1, HNRNPA1P62, HMGN2P28, TSSK2, IQUB, GRM5, UCHL3,
RP11-763B22.3, U47924.6, MLIP, OR51K1P, RP11-343C2.7, ZNF23, ENPP7P3, RPS10P28, MDP1, HSFY2, TAS2R12P, AC027682.1, CLDN34, RPS3AP34, HCG27, AC131097.4, ATE1OSP, SAPCD1, SLX1B, SCAMP1, RNASE2, ORAI3, UBXN8, NKX6-2, RP11-303G3.6
